Organism: Homo sapiens
Source: GenCC gene-disease validity submissions

Genes (1):
- SYNJ1 (synaptojanin 1): moderate (autosomal recessive, Ambry Genetics); strong (autosomal recessive, Labcorp Genetics (formerly Invitae)) PMID:10535736 PMID:25046240; strong (autosomal recessive, PanelApp Australia) PMID:23804563 PMID:23804577

Disease: developmental and epileptic encephalopathy, 53
Identifier: MONDO:0033362
